paraventricular nucleus, cap part
Mus musculus, Enrichr library Allen Brain Atlas

Set type: genes expressed above or below the brain average in a brain structure
Resource: http://www.brain-map.org/

Up-regulated or higher (301):
Aatf, Abat, Abhd8, Acadsb, Acap1, Acsm5, Adgrg1, Adra2b, Afp, Aida, Aldh4a1, Aldoc, Amy2b, Anapc4, Angpt1, Ankrd2, Ankrd23, Hap1, Apoa5, Arhgap27, Arhgap36, Arl10, Arl4a, Art5, Asb4,
Asl, Ate1, Atg4a, Atoh1, Atp13a4, Atp13a5, Avp, AW554918, Baiap3, Bank1, Bscl2, C14ORF39, C16ORF52, C17ORF80, C17ORF89, C2ORF49, C2ORF57, Cadm1, Calb1, Calb2, Calcr, Camsap1, Canx, Caprin2, Cartpt,
Cbln4, Ccdc180, Ccdc82, Cd200, Cd81, Cd93, Cd99l2, Cdh1, Chrm5, Clcn5, Cldn5, Clec1b, Cnga4, Cnn2, Col15a1, Commd8, Creb1, Crh, Crtc3, Cspp1, Cst3, Ctxn2, CYP2J2, Ddr1, Ddx55,
Dhrs9, Disp3, Dlk1, Dnai3, Dnajb9, Dnajc11, Drc10, Dync2h1, Dynlrb1, Dynlt4, Ece2, Ednra, Eef1d, Efcab9, Epm2aip1, Ern1, Erp29, Esr1, Esr2, Exoc3, Fads2, Fah, Fap, Fbxo10, Fcgr2b,
Fcrla, Fezf1, Fgfr3, Fhl1, Fign, Fkbp4, Fktn, Foxj1, Frat1, Frmpd2, Fscn2, Fxyd6, Gabrg1, Gabrg3, Gabrq, Gad2, Gal, Galnt5, Galr1, Gap43, Get1, Gja1, Glb1, Glg1, Glra2,
Gnai2, Gnl3l, Gns, Got1l1, Gpld1, Gpr101, Gpr17, Gpr50, Gps1, Gpx3, Greb1, Grik1, Grtp1, Ngb, Hoxa3, Hsp90b1, Hspa5, Huwe1, Hyou1, Ifne, Il27ra, Ilk, Ints8, Itgb1, Itih3,
Kcna5, Kcnk16, Krt8, Laptm5, Lbx1, Lfng, LOC100507656, LOC728392, Lrpap1, Lrrc15, Lrrc36, Ly96, Magel2, Malt1, Maob, Mapk15, Marchf7, Mark4, Mbd6, Mdc1, Mesd, Mlst8, Morf4l1, Mrgpre, Mzf1,
N4bp2, Napepld, Ndn, Nenf, Neu2, Nktr, Nnat, Nphp3, Nrsn1, Oit3, Oprk1, Otp, Oxt, Pam, Pcbp4, Pcdh17, Pcsk1n, Pdgfra, Pdxk, Peg10, Peg3, Pgrmc1, Pgrmc2, Pitpnm1, Plekhg1,
Plxdc2, Pmch, Podxl2, Pou5f2, Ppp1r14c, Prkch, Prmt2, Prpsap2, Psmb4, Pspn, Pusl1, Qpctl, Rbbp6, Rbm14, Rcn1, Rcn2, Rdh14, Reln, Rest, Rgs5, Rhbdd2, Ring1, Rnpc3, Rpl10, Rpl14,
Rpl19, Rpl30, Rpn1, Rps11, Rps12, Rps15a, Rps2, Rps8, Rsbn1l, RSPH3, Rxfp3, Samd14, Sar1a, Scg2, Sema6c, Sfxn1, Sgsm1, Shc1, Siglecl1, Sim1, Slc13a5, Slc25a13, Slc30a10, Slc33a2, Slc37a1,
Slc5a12, Slc6a11, Slc7a5, Slitrk6, Smad5, Snx29, Snx33, Sod1, Spcs2, Spef2, Spint2, Srp72, Stard3nl, Stx3, Surf4, Tcf7l2, Tent5a, Tgds, Th, Tigd2, Tll1, Tm4sf20, Tm7sf3, Tmed3, Tmem176a,
Tmem176b, Tmem183a, Tmem41a, Tmem47, Tmx1, Tmx4, Tnpo1, Tpd52l1, Tra2b, Trh, Tro, Ttll8, Ucn3, UGT2B7, Usp29, Vat1l, Vax1, Wdr6, Wsb1, Xbp1, Zcchc12, Zcchc18, Zdbf2, Zfp57, Zmym3,
ZNF519

Down-regulated or lower (300):
A4gnt, Aadacl4, Abcd2, Acot1, Acot4, Acox2, Actl7a, Actn2, Actrt2, Airim, Amz1, Ankle1, Apobec2, Arhgap15, Arhgap10, Arhgap30, Arl6ip6, Armc3, Arrdc2, Asf1a, Asgr1, Atg14, Atp6v1g3, B3gnt4, B4galnt3,
Bach2, Bub1, C12ORF42, C16ORF74, C16ORF78, C16ORF86, C6ORF163, C7ORF62, C8ORF58, C8ORF59, C8ORF82, Caln1, Cby2, Ccdc93, Ccr7, Cd2, Cd226, Cdc37, Cdx4, Cela2a, Cfap251, Cfap70, Chit1, Cldn16, Clec12b,
Clip1, Cln8, Commd2, Crispld2, Crygd, Csta1, Ctbs, Cyb5d2, Cybrd1, CYHR1, Cyp27b1, Ddx19a, Ddx20, Ddx49, Def6, Depdc1a, Dhps, Dna2, Dnai1, Dpp7, Ecm1, Efl1, Eno3, Eri2, Erich6b,
Esf1, Exoc2, F13b, Faf1, Fam111a, Fanca, Fbxl14, Fbxo27, Fbxo40, Ffar3, Fhip1a, Filip1l, Fkbp7, Foxred2, Fpr2, Gbgt1, Gcdh, Gfra4, Ggt6, Gins3, Gk, Gk5, Glrx3, Gml, Gna13,
Gpr150, Gpr18, Gtf2e2, Hapln1, Herpud2, Hltf, Hmgcl, Hnrnph2, Hormad2, Hoxb9, Hoxd1, Hpd, Hsd17b1, Hspb1, Hspb6, Hyal2, Ikzf5, Il1rapl2, Il4i1, Insc, Ints6l, Ipp, Iqcg, Irf4, Bri3,
Jakmip2, Jpt2, Kcnab3, Kcnk6, Kif17, Klhl6, Knl1, Krt36, Krt76, Lactb, Lama5, Lcp2, Ldhc, Lig4, Lipc, LOC100505767, LOC101928761, Lrba, Lrrn4, Lrrc39, Lrrc56, Lrrc66, Lrrk1, Mab21l3, Magea10,
Mamdc2, Manea, Map3k13, Marchf10, Mark2, Mblac2, Mcm5, Mcts1, Mfsd8, Mgst1, Mia2, Mlxip, Mmp2, Mro, Mrpl41, Msh3, Mtpap, Mutyh, Mzt1, Napsa, Nat8, Ndufa1, Nfkbid, Nif3l1, Nlrp12,
Nlrp6, Nol8, Npas3, Ntng2, Nudt17, Oaz3, Ocstamp, Olfm4, Or2c1, Or6b1, Orc1, Osr1, Otc, Pabpc1l, Pdlim4, Pdzd8, Pfkfb1, Pgap3, Pgap6, Pibf1, Pla2g4b, Plek, Plekho1, Plin3, Plk1,
Plscr5, Pofut1, Polr1f, Rbp7, Polr2h, Pop1, Ppie, Prkd2, Pros1, Ptafr, Pter, Ptpmt1, Pus10, Pxmp4, Rab23, Rabep2, Ranbp3, Ranbp6, Rassf6, Rbak, Rbm28, Rbpj, Rbpjl, Recql, REN,
Ripk1, Rnf182, Rtel1, Rxfp4, Sap30bp, Saxo4, Scx, Sec14l4, Septin12, Septin6, Spic, Sertad3, Sftpd, Siah2, Sigmar1, Slc19a3, SLC22A25, Slc25a21, Slc30a8, Slc37a4, Slc7a2, Slc7a6os, Slco5a1, Snx17, Snx7,
Spata3, Stab2, Stat5a, Stx19, Sytl1, Taar2, Taf2, Tas1r2, TAS2R14, Tbc1d22a, Tbp, Tbx19, Tcaf2, Tfdp2, Tiprl, Tmem170, Tmem37, Tmem60, Tmem69, Tmem81, Tnfsf4, Tnni2, Tnni3k, Tpx2, Traf3,
Trim33, Ubap1, Ube2b, Ubqln3, Ubr7, Uevld, Ulk4, Upk1b, Ush1c, Uts2r, Vnn1, Wdr44, Xpot, Zbtb11, Zbtb43, Zc3h4, Zdhhc3, Zfp296, Zfp422, Zfp526, Zfp710, Zik1, ZNF420, ZNF469, Zwilch
